Organism: Homo sapiens
Source: Enrichr library InterPro Domains 2019
Set type: genes whose proteins contain a domain or belong to a family
Resource: https://www.ebi.ac.uk/interpro/

Genes (9):
- HLA-DPB1 (major histocompatibility complex, class II, DP beta 1)
- HLA-DRB1 (major histocompatibility complex, class II, DR beta 1)
- HLA-DRB5 (major histocompatibility complex, class II, DR beta 5)
- HLA-DQB1 (major histocompatibility complex, class II, DQ beta 1)
- HLA-DRB3 (major histocompatibility complex, class II, DR beta 3)
- HLA-DRB4 (major histocompatibility complex, class II, DR beta 4)
- HLA-DMB (major histocompatibility complex, class II, DM beta)
- HLA-DOB (major histocompatibility complex, class II, DO beta)
- HLA-DQB2 (major histocompatibility complex, class II, DQ beta 2)

Gene list: MHC class II, beta chain, N-terminal
